Organism: Rattus norvegicus
Source: Rat Genome Database, Mammalian Phenotype annotations

Genes whose perturbation gives this phenotype (1):
- Slc9a6 (solute carrier family 9 member A6): PMID:34928329

Phenotype: increased ganglioside level
increase in the concentration of the molecule composed of a glycosphingolipid (ceramide and oligosaccharide) with one or more sialic acids linked on the sugar chain
Identifier: MP:0031561
Synonyms: accumulation of ganglioside; elevated ganglioside level
Parent terms: is a abnormal ganglioside level; is a increased lipid level
